FILIP1L (Homo sapiens): relations recorded in curated interaction databases

FILIP1L interacts with APEX1 (BioGRID) [PMID 28986522]; FBXL17 (BioGRID) [PMID 31560077]; LTN1 (BioGRID) [PMID 29540532]; MYC (BioGRID) [PMID 35013218]; PCNA (IntAct) [PMID 26030842]; PDIA3 (IntAct/BioGRID) [PMID 30021884]; PLEC (IntAct/BioGRID) [PMID 30021884]; RAB25 (BioGRID) [PMID 37232246]; SMTN (IntAct/BioGRID) [PMID 32296183]; SOX4 (IntAct/BioGRID) [PMID 35140242]; SP7 (IntAct/BioGRID) [PMID 35140242]; ZRANB1 (BioGRID) [PMID 35944360].